# membrane protein dislocase activity

Organism: Candida albicans SC5314
Source: Gene Ontology annotations
Aspect: molecular function
Evidence codes: IEA electronic annotation

The activity of removing a protein from a membrane, by binding to a transmembrane helical fragment of a tail-anchored protein and releasing it from the the hydrophobic region of one or both lipid bilayers. The reaction is driven by ATP hydrolysis.

Genes annotated directly (1):
- CAALFM_CR03640CA (uncharacterized protein): enables, IEA

Identifier: GO:0140567
Parent terms: is a protein carrier activity; is a ATP-dependent activity
